# early-onset vitamin B6-dependent epilepsy 1

Organism: Caenorhabditis elegans
Source: Alliance of Genome Resources disease annotations
Evidence codes: IEA electronic annotation

A pyridoxine-dependent epilepsy that has material basis in homozygous or compound heterozygous mutation in the PLPBP gene on chromosome 8p11.23.

Associated genes (1):
- F09E5.8 (Pyridoxal phosphate homeostasis protein): implicated via orthology, IEA based on PLPBP (Hsa), YBL036C (Sce), plpbp (Dre)

Identifier: DOID:0080769
Synonyms: EPEO1; EPILEPSY, EARLY-ONSET, 1, VITAMIN B6-DEPENDENT; EPVB6D; PDE-PLPBP; PLPBP-RELATED CONDITION
Parent terms: is a pyridoxine-dependent epilepsy
